lateral periretromammillary nucleus
Mus musculus (genes given as human orthologs), Harmonizome dataset Allen Brain Atlas Adult Mouse Brain Tissue Gene Expression Profiles

Set type: tissue
Association: gene-tissue associations by differential expression of gene across tissues
Measurement: gene expression by in situ hybridization

High expression (734):
FGF21, ISL2, H2AZ2, UGT1A4, ADCYAP1, LGALS3, ASB9, DAXX, SMAD2, CWC25, IGSF6, AQP7, RAD51B, NMRK1, ACRV1, MUC13, BEX4, IL6R, OR6S1, CLDN12, FBXO43, HACL1, CAPN9, C1orf146, ACTL7B,
CPXM2, MEIOC, EFCAB5, CHAF1A, LRIT1, PAX9, MAIP1, PHOSPHO2, MPO, RAB38, MYOF, CD300E, ALDH1L1, ZNF395, DNAJC16, FBLN1, RBM4, BSPRY, SMPD2, ARSK, PCTP, USP16, MEPCE, MCCC2, ZNF275,
IDO2, IL7R, MBD6, CYP2E1, MND1, SPATA4, PI15, TOX4, GPATCH2, IL17RB, SH3KBP1, MYCBPAP, ADAMTS2, LRRN4CL, ATG7, SLC25A38, CRIP3, FRG1, KRCC1, ZNF658, LOXL3, CMKLR2, CDK18, LARS2, ME2,
SUSD1, USP50, SNF8, MYBPC2, PEX11G, KIF2C, MICU2, PLPP5, TMPRSS11A, MKNK1, AKR1B10, LRRC66, TRIM71, CDX1, NUP155, PCBD1, CCL22, IFIT2, RNASE4, CLCC1, PLEKHF2, KERA, WNT6, RPL12, PABPC4,
REEP3, FIBP, TMPRSS7, KIN, NUPR1, FCRL5, EMG1, RCCD1, LTB4R, ART4, FBP1, TNK1, DES, RFC4, USP1, LIN28B, PLSCR1, NYX, FOSL2, HEMGN, ALKBH3, CLRN3, TAC1, DENND10, CBY3,
SEMA4A, SLC16A10, ZC2HC1B, P3H1, CXCL17, CRYBG2, KIF17, TFAP2D, C1QTNF6, LDOC1, ARPC1B, CHRDL1, CWC15, CYP39A1, SLC5A11, ALPI, EMCN, CHAD, TEFM, TMEM79, RBP3, RNASE10, BCS1L, GSTA3, TWSG1,
MAPKAP1, MEOX1, HGFAC, CEP41, NFIL3, TIMM50, NR1H3, MYLK, UCK2, ZNF205, SLC5A2, CFAP58, GHRHR, PITX2, BANF2, MSRB2, RCAN1, F13B, WEE2, CFTR, ANXA13, B3GNT3, ODF4, TIMP2, RNF135,
AAR2, IGF2, KIF22, HDC, SNCAIP, RGS1, TGFBR1, CYP3A5, GOLT1B, ZNF618, TTC3, NCSTN, EMP3, MOGAT2, NUTF2, SLC26A6, UNG, ARHGAP6, FAH, ADM, TBXAS1, DNAJC24, INO80C, CINP, VWA5A,
ALPG, IL2RA, JADE1, PKD2, SLC28A2, COX16, CNPY4, HCK, DUSP19, ITM2A, SLC1A4, PLBD1, TKT, RPS23, POLR2H, FKBP6, DAPL1, SYNGR2, SMURF1, CD1D, ACSS1, TMEM53, EBF3, HDAC11, DCXR,
TAC3, TSLIG2, NXNL1, NR4A2, YTHDF2, ANKS3, C19orf53, PDK4, PIGL, FTCD, AAAS, DCPH1, NR2E3, DOCK6, C4orf33, TMEM253, MS4A6A, MTARC1, SGSM1, BET1, LAIR1, FBP2, ADRB2, FLII, GGT1,
ARG1, RIPK3, PSMG2, OR5A1, FBXL20, TMC6, EMILIN1, HIF1A, GSK3B, TMEM168, FBXL4, ARID3A, WIF1, FLYWCH2, CRY1, IL22RA1, CXCL13, HGD, CFDP1, ADGRG6, NOX4, ITLN1, LSM2, URI1, RUFY2,
BSX, SYNGR3, SAA2-SAA4, ACSM4, MST1, YIPF7, GPR62, TGS1, MKRN1, CLCF1, DCDC2, SLC25A24, SYPL2, CST7, C1GALT1, OR7C2, BLOC1S6, APPBP2, MAPKAPK5, LRCH1, RBM12, JARID2, C9orf40, SDS, GPN3,
UGT2B28, RHEBL1, ITGA10, POLD2, TNFRSF11B, GAN, CHRM5, DHRS7C, LIN9, HHAT, SEC22A, TAS2R60, CLDN10, PTS, PACRGL, SPON2, PELI2, PPCDC, CDK20, P2RY10, FASTKD4, TMEM38B, SERP1, PDIA5, METTL21A,
BEND5, PIGY, LMBR1L, C9orf152, CCDC122, ENOX2, CES4A, FBXO32, HLA-DQA1, PIGP, PHF1, CPN1, GATC, SKIDA1, XPC, ARHGAP17, NOC2L, PILRA, CRP, L2HGDH, PRKAB1, TOP3A, YDJC, BDNF, CENPN,
TRNT1, FGB, RNF170, NHLH2, SLC6A3, ZFR, GTF2I, LUC7L, TMEM209, FOXA1, RAD51AP1, RCBTB2, CDC42EP5, RBM11, IGSF10, WDR6, USB1, PLCD1, ABHD4, RMDN2, NPHS2, BPIFA3, FABP3, GLO1, DNASE2,
DDX20, GNAS, SLC7A5, TRIM39, CD247, AEBP2, PLA2G15, RNF212, SPMIP8, EPCIP, NAPRT, CIMIP4, FANK1, SCG5, NKG7, KANSL3, HMGCS2, DPH6, RBPMS, PHLDA1, GET4, NCAM1, GAST, SELP, CIB3,
VKORC1, PER3, TTLL12, ZMYND19, C19orf47, ARL10, KPNA7, RLBP1, SKAP1, FOXJ3, IRGQ, ZNF276, USE1, CENPF, RBM28, MACROD1, DCLRE1B, CCDC181, SARDH, HOXD10, GPR35, F3, MYOZ1, CNST, KYAT1,
ZNG1A, NDFIP1, CD200R1, MYO1C, SLC35F6, NUP42, IGF2BP3, TDRD7, CD79A, MGP, ABRA, CCDC182, HEATR6, ASB5, DCN, CD320, NECAP2, BPIFB1, TMC3, TLR6, COL19A1, TEKTL1, TREX1, ALDH9A1, PANX3,
LIAS, JPH2, MARCO, CD302, TMED10, PPEF2, MAPKAPK3, THEMIS, MATR3, TMPRSS11D, DCAF11, CCN5, FIBIN, SPACA1, IFIT1B, PRR5, PRSS50, ZC3H8, MLANA, SPACA4, BHLHA15, SCAMP4, RSU1, RTCB, FABP5,
ACP2, VPS11, DERA, PFDN5, KHDRBS2, SLC18A2, RBM17, ITGB6, RBM27, LOC81691, TNFRSF17, DNAAF6, SPATS2, HSPB7, PLOD2, RERE, PABPC4L, SERPING1, SLC30A5, STX17, SOFU1, UBE2T, PIK3IP1, PAM, ZDHHC4,
PLA1A, LEPR, CCDC93, CDCA3, VPS16, MFSD6L, FGF4, VWA1, RD3, EAF2, CYB561D2, BAIAP2L1, SCN7A, HOXA10, CASTOR1, SPRTN, HPX, DENND4B, POFUT3, WDR55, ENPP1, FGF20, MTHFD2, PLEKHF1, THAP12,
CYP4F12, RAB23, RPS13, RING1, SLC46A3, ZHX1, PIEZO2, IL38, GAS1, DTX2, TAPBP, RNF40, CORO1C, CDKAL1, SCP2, RIC8A, SFXN2, CHD4, HOOK3, ZBTB24, RFX1, ARMCX3, NKAIN4, SHKBP1, RBPMS2,
LTF, APOF, YWHAB, ZNF518B, SEC31B, CRELD1, AK3, RBMX2, SIGLECL1, NXPH1, ING4, CCN4, CETN3, PAFAH2, NIT2, AADAT, MEGF6, COL4A1, FXYD5, CD74, ADAMTS1, HARS2, BORA, USP29, ANO1,
PGM1, CHD2, GCGR, BGN, FAM161B, UBE2Q2, CIDEB, TAOK3, CD81, TMEM184B, STX12, MORN4, COL9A1, SCARA5, SCPEP1, SLC17A2, SPAG11B, CD86, MAST2, HSP90B1, SH3YL1, BAIAP2L2, PROM2, CTBP1, ALOX15,
ENG, GPRC6A, FAM114A2, PARVG, FBXO8, CHRNB1, NAGS, RYR3, GEMIN4, CCDC68, PNN, C1orf198, FAM107B, CDH3, RFX6, LGALS9B, ITIH1, TOP3B, NRP2, PLEK, GABRB1, ATXN10, XRCC4, RNF185, ICAM2,
AMACR, CD180, TNRC6A, CREB3L3, PHF14, SLA2, SHQ1, FAM161A, GYS1, C11orf24, TIMCC, CPLANE1, RAB27A, CCDC127, NAT2, NSG2, U2SURP, ZNF267, APOC4, RPA3, PDGFRB, C1QL4, VPS28, AMDHD2, XXYLT1,
GRAMD1A, RPN2, CTPS2, FGF3, CSNK1E, TADA2A, PKHD1, AFM, GBP6, RPP21, LRRC40, OASL, EGF, MYO1E, ABHD14B, OR2B11, SLC15A1, EML6, UPF3A, C2orf80, SLC39A11, CCDC51, LHFPL4, TMEM161B, MAP3K8,
MBL2, CARHSP1, FAAP100, SGSM2, MPZL2, D2HGDH, ZFP36, G3BP1, MAGEA11, ARL9, LAP3, EP300, CHRAC1, MGARP, ALDH18A1, PIWIL4, KIAA0753, IL11RA, MIB2, OLFML3, GTF2IRD1, DBR1, GRIK2, CNGA2, BRD1,
ZNF2, PNPLA2, RIPPLY3, CISH, CEP57L1, INSL5, COL2A1, ARL6, CD200, IL2RG, ZSWIM3, ABHD5, SLC16A5, FOXL1, CKAP2L, PKP3, MGAT1, BIRC5, IGBP1, MYG1, TMEM97, GRIN2D, REPS2, AP5Z1, HYAL1,
MS4A7, MED7, COX7A2, KCNJ8, RHBDF2, NME3, SLC6A11, SPATA33, SLC15A2

Low expression (717):
MARCHF9, PTPN20, ZNF367, YBX2, ZNF800, SPRED2, C19orf18, NAA30, CEP295, BARX1, LRRIQ1, FBXL15, HKDC1, OLFM4, PIGX, SKP2, TRMT61A, FPGT, EEF1AKMT2, CSAD, TBX4, GPKOW, SCNN1A, LMNB1, C16orf46,
UPK1A, PDCD2L, ZP3, TPCN1, PTRH1, MDFIC, NLRP4, TWIST1, FARP1, DYNC2I1, TKTL1, TICAM2, IL5, CDK6, CDKN2A, PIGB, MPHOSPH10, TMEM41A, ABCC5, LDAF1, CTRB2, GSC, TRPV2, OR4D5, STARD3,
ZNF471, FAM91A1, ATAD2, SLC38A11, MAFB, ABHD6, PPARGC1B, PRR29, LOC100652824, SCTR, SLC15A5, NKAP, GAB3, CNEP1R1, ANKRD17, MED20, SLC5A1, HGS, FKTN, CENPP, R3HDM4, SLC51B, GPBAR1, TP73, RP2,
CAMTA2, VPS13A, SPACA9, NUP188, METTL1, TSEN54, CFAP43, PLEKHG4, GLCCI1, LRRC36, MSRB1, RNF7, ZDHHC21, SYDE2, SYVN1, OPRD1, LRRN4, JMJD1C, LAPTM4B, DSTYK, STK10, GALR3, PRKD1, AKAP14, JAGN1,
KCTD17, ZDHHC3, SKA1, PTEN, CIMAP1A, GDF10, TRIM11, EMP2, RAVER1, ABRAXAS1, SLC38A9, DSC3, TRPA1, HARS1, NOCT, H2AJ, ATG12, PSMD12, PRADC1, FUT9, PTER, KRT35, ARID5B, MRPS24, PAPOLB,
BTBD2, GKN2, COQ3, C3orf18, HPS1, ANKRD12, KLHDC1, PTPRS, HOXC12, HS1BP3, TBC1D2, GFOD1, ISG20L2, HS3ST2, DCSTAMP, ZBTB17, PCDHGB7, WFIKKN2, SOX9, DPF3, CCDC121, DLX4, NDUFA8, NEB, TNRC18,
RNF20, TTLL4, RTP1, ZDHHC8, UNC50, LMTK2, NCBP1, HOXC4, CEP126, KRT79, MTDH, OAZ3, SPSB2, ULK1, PTPN4, EIF5B, FAR2, KIF11, UGT2B7, ABTB1, TENT4A, CRYGN, METTL3, CIT, ITGB1BP2,
TRIM10, ZNF799, SCYL3, DPP8, FOXA3, MSTN, FEZF2, CBL, DDX49, MRPL34, ROR1, CFAP53, CCT5, COX20, PLAC8L1, TCHHL1, CSNK1G3, AK7, FXYD3, GCFC2, MMP24, WDFY2, TSPYL5, ZNF804A, RINT1,
RNASEH1, AHCYL1, KLF13, PIGK, DIXDC1, ZSWIM4, WDR64, MEFV, FOXI2, BSN, AFF1, CREBBP, PIP5K1C, VRK1, TOPORS, KLHL41, ADCY1, E2F2, CKLF, KRT12, PLPP7, POLH, PATE2, PAN2, ALOXE3,
IFT88, ZNF513, PLPBP, CD8A, ORMDL2, NDUFB6, TNS4, SCFD1, VIRMA, PNPLA5, NIT1, CBX6, CFAP157, FUT1, C18orf54, AHNAK2, JADE3, DSC1, MTPAP, MNAT1, DOCK3, TRAPPC8, MECR, MAP2K7, SCRN3,
COPS7B, DMRTC2, CCDC126, NUP62, FOXK1, CEP20, TMEM98, GPATCH1, NELL1, OTUD4, SEPHS1, HIF1AN, ZNF354C, SMC3, BRSK2, CFAP44, SGCD, ANKRD13C, ZBTB16, BZW2, ATR, PLEKHG5, MIP, PACSIN3, SLC45A4,
SEC24D, PRKAG1, SERTAD2, PPIL1, BCOR, TNNT1, L3MBTL3, CTTN, RPF1, GPR15, SPIN4, EMC10, IFT46, BOLA1, FBXO36, CCT3, ZNF316, KCNK18, SLC22A14, FBXW7, NEK3, MSH6, RWDD3, USP44, TRIM8,
JMJD6, PDS5A, UBXN1, SMC4, UFD1, ABCG1, TEDC2, KIF1C, CELSR2, FAM3B, CKAP2, RALGPS1, MRPL54, SLC4A5, GPRIN3, PRKAA1, CFAP96, S100A4, SRSF11, TMED5, TYW1, DPP3, HDGFL2, PABPN1L, WDR59,
GP1BA, TBL1X, CRACR2A, MTRFR, RAB3A, STAC, SPOPL, KIF9, TRIM37, PCDHA13, EPC1, PIH1D1, SCUBE2, PKP2, PIGM, MRPL52, RTN4R, TPRG1, MYDGF, CCNO, TM2D2, HOXA7, RBP2, PPT1, NPAS3,
SMOX, RBM3, RAD1, MECOM, NTN3, SUPT4H1, MYOM2, ZKSCAN2, GIGYF2, KDM4D, DPH1, MRPL57, CHM, EFHC1, ZNF780A, POFUT4, KHNYN, PSMB2, TNPO2, EEF1AKMT1, POLRMT, FBXO16, FBXO42, CUL9, TRMT44,
HDX, DUOX1, SPAG4, PKDREJ, ERBIN, SLX4IP, GPN1, VPS26C, NPTX1, KPNA1, HILPDA, PIRT, NFAM1, NUP85, EVPL, GID4, KRT75, ANGPTL4, R3HCC1L, DARS1, ROBO3, E2F8, TRAPPC1, TAF3, PLAA,
PTPN9, TRAT1, TCF12, ENTREP2, DOK7, ANGPTL6, ARPC5L, ZNF444, GPCPD1, COBLL1, DGKI, ARID5A, YTHDC1, WWP1, RIOX1, GOLGA1, LZTS1, PLEKHM2, POLR3A, MYF5, KIAA1549L, TTI2, NOL10, ATP5MK, SPATA22,
ABCD2, MYO1H, KLHL3, CIP2A, RNF4, OVOS2P, GGPS1, IPO8, CFAP100, NET1, MSN, SHISA6, POLR1H, GNG13, SGCB, PEDS1, TCAIM, DCST1, RMC1, SLC25A26, IFT57, KRT80, LOC100505767, ZFP62, CCDC88A,
CNFN, BTNL2, GRIA3, PDCD6, TDP2, CTNNA2, RBFOX2, ZC3HAV1L, CCDC57, KDM5C, ZC3H12C, SNRNP48, DHX38, SLC10A7, PRRT4, PGP, ACVR1C, GTPBP3, WDR7, DDHD2, PHOSPHO1, IER5L, LMAN2, NQO1, BNIP5,
KLF12, CCNT1, CHPF, TADA1, DNAH11, C2CD5, ITPR2, SLC25A40, WDR38, PCGF5, STAR, IQCF5, PRPF39, MED16, ZNF770, CHRNA1, MGAT5, NUP210L, SKIC2, DTX4, MYRIP, MBIP, DNAH5, OSTF1, PRDM10,
PDPK1, IFT54, IFNGR1, SPRYD7, CCDC87, AK9, TRIM72, COG4, NFKBID, RLIG1, IL17RE, RDH11, PNLIPRP1, WASF2, ARHGEF39, MID1IP1, SUMO3, FH, MDH1B, NT5M, LRRN2, MRPL44, TNNT2, UFM1, MAPK13,
CSNK1G1, PURB, SRSF9, MPV17, ZC2HC1A, ADRM1, BRD9, TOGARAM1, ADA, WBP11, SLC4A7, RPS19BP1, PRRT3, TAMM41, KRI1, RMI1, PCCB, SLC71A2, YKT6, ATG14, ZNHIT2, SRR, PCDHB11, STRA6, DLGAP3,
GPHB5, PRDM15, FCAMR, AMIGO3, KCNK9, DRC5, BAG5, ZNF516, HPS6, UMODL1, DIS3, HDDC2, ATP13A3, ATP8B1, GTSF1L, SAFB2, SIAH1, EXOC5, SIN3A, TNF, GDF7, CNOT7, DNAJB14, RAB11FIP2, TBC1D30,
HFE, OR8D4, KLHL40, SPRY3, SPPL2C, MEIS2, PDCD10, HIRA, RBM26, PDE10A, SEMA3E, SCAP, CNIH4, HSF1, IL12RB2, DUSP5, PGBD1, KAT14, ANKRD35, CLDN18, PRRG2, PHF5A, PLEKHG6, VTI1A, DDA1,
BRMS1, RNFT2, RXYLT1, ERO1B, SUPV3L1, NGF, PLCB1, CHD9, NSMCE3, NCAPD3, FBXL9P, TNIK, GARIN5B, ADRA1A, PRSS46P, PCNX2, ZNF385B, CTBP2, ZNF585A, CC2D1B, RPS6KA3, SEMA5B, UBR1, URB1, GIPR,
CIBAR1, ZC3H11A, TDO2, PWWP2B, CDK8, NSMCE4A, POLG, UBTD1, POR, GDAP2, GOPC, SEMA6B, ELAC2, BOD1L1, ZDHHC14, NAPA, FIBCD1, NOP10, GRAMD1B, MAP2K2, PSPC1, TEN1, CLPB, CCNA1, PSMA8,
PPP4R2, OR10C1, ZNF146, ACAD11, LIN28A, ACADVL, TTC9B, SNCB, PPM1H, FYRD1, HAUS3, MED23, DIAPH1, HIGD2A, CCDC110, OXT, SLC7A7, OSTN, CLPS, PSME4, MTHFS, RAB7A, AMD1, OCM, GMEB2,
UNC80, TMED9, EIF1AD, PCDHGB4, AP5S1, PEX11A, COL20A1, TCEANC2, EMX2, SLC26A9, NCOA1, ASTE1, MS4A13, DZIP3, HTR3A, LRCH2, DPY19L1, AP1AR, ARAP2, OPCML, MFAP3L, LPAR3, SMARCA4, BIVM, RUMY1,
PREB, LTAP1, SOWAHD, ADAM32, COMMD7, SMC1A, DNAL1, INTS15, CNNM2, WTAP, ETNK2, GMPPA, REV3L, TMEM167B, EFNB1, ATP2B2, POP7
